Organism: Bos taurus
Source: Gene Ontology annotations
Aspect: molecular function
Evidence codes: IBA biological aspect of ancestor; IEA electronic annotation; ISS sequence or structural similarity

Genes annotated directly (2):
- TK2: enables, IEA
- DCK: enables, IEA; ISS; IBA

GO term: deoxycytidine kinase activity
Catalysis of the reaction: NTP + deoxycytidine = NDP + CMP.
Identifier: GO:0004137
Parent terms: is a deoxynucleoside kinase activity
